TG(18:2(9Z,12Z)/22:0/18:2(9Z,12Z))
Homo sapiens, Harmonizome dataset HMDB Metabolites of Enzymes

Link: http://www.hmdb.ca/metabolites/HMDB52471
Set type: metabolite
Association: protein-metabolite associations by manual literature curation
Measurement: association by literature curation

Genes (34):
- APOA1 (apolipoprotein A1)
- APOA4 (apolipoprotein A4)
- APOA5 (apolipoprotein A5)
- APOB (apolipoprotein B)
- APOC3 (apolipoprotein C3)
- APOE (apolipoprotein E)
- CD36 (CD36 molecule (CD36 blood group))
- CEL (carboxyl ester lipase)
- CES1 (carboxylesterase 1)
- CETP (cholesteryl ester transfer protein)
- CPT1A (carnitine palmitoyltransferase 1A)
- CPT1B (carnitine palmitoyltransferase 1B)
- CPT2 (carnitine palmitoyltransferase 2)
- DGAT1 (diacylglycerol O-acyltransferase 1)
- DGAT2 (diacylglycerol O-acyltransferase 2)
- LIPA (lipase A, lysosomal acid type)
- LIPC (lipase C, hepatic type)
- LIPE (lipase E, hormone sensitive type)
- LIPF (lipase F, gastric type)
- LIPG (lipase G, endothelial type)
- LPL (lipoprotein lipase)
- MGLL (monoglyceride lipase)
- MOGAT1 (monoacylglycerol O-acyltransferase 1)
- MOGAT2 (monoacylglycerol O-acyltransferase 2)
- MOGAT3 (monoacylglycerol O-acyltransferase 3)
- MTTP (microsomal triglyceride transfer protein)
- P4HB (prolyl 4-hydroxylase subunit beta)
- PLB1 (phospholipase B1)
- PNLIP (pancreatic lipase)
- PNLIPRP1 (pancreatic lipase related protein 1)
- PNLIPRP2 (pancreatic lipase related protein 2 (gene/pseudogene))
- PNPLA3 (patatin like domain 3, 1-acylglycerol-3-phosphate O-acyltransferase)
- PNPLA4 (patatin like domain 4, phospholipase and triacylglycerol lipase)
- SLC27A1 (solute carrier family 27 member 1)
